Gene list: anterior neural plate formation
Species: Danio rerio
Database: FishEnrichr library Phenotype GeneRIF Predicted zscore
Set type: genes predicted for the term from their co-expression with genes already linked to it

Genes (92):
actl6a ajuba akt2 alcamb amotl2a apela arf1 axin1 bms1 cdc25b cdc6 cdh2 cdt1 cers2b chd7 ctbp1 ctcf ctnna1 ctnnb2 cyp26a1 dag1 ddx39ab ddx46 dld dtl
dvl2 efnb2b elavl1a ephb4b esco2 etv4 ewsr1a fbl fezf2 fgf3 fgfr1a foxi1 fzd7a fzd7b gar1 gpc4 gspt1l hcfc1a hdac1 hells her1 hes3 hes6 igf2bp1 jam3b
lama1 lamb1a lfng metap2b ncapd2 ncaph nog1 nucleolin nusap1 panx1a pard6gb pes1 pnn racgap1 rad21a rarab rax rbmx rbpja ror2 ryk sae1 sall4 selenoh sfrp1a
six3b smad5 smarca4a smarcc1a smo snai1a snu13b sox11b ssrp1a tfap2a ttk uhrf1 vangl2 wnt5b yap1 ybx1 znf503
